# astrocyte differentiation

Organism: Bos taurus
Source: Gene Ontology annotations
Aspect: biological process
Evidence codes: IEA electronic annotation; ISS sequence or structural similarity

The process in which a relatively unspecialized cell acquires the specialized features of an astrocyte. An astrocyte is the most abundant type of glial cell. Astrocytes provide support for neurons and regulate the environment in which they function.

Genes annotated directly (1):
- STAT3 (signal transducer and activator of transcription 3): involved in, ISS

Genes annotated directly: involved in, IEA (4):
- CUL4B (cullin 4B)
- EIF2B5 (eukaryotic translation initiation factor 2B subunit epsilon)
- NR3C1 (nuclear receptor subfamily 3 group C member 1)
- VPS54 (VPS54 subunit of GARP complex)

Further genes annotated to more specific terms (9):
AGER, CNTF, DLL1, GRN, IFNG, PLP1, S100A9, S100B, TNFRSF1A

Identifier: GO:0048708
Parent terms: is a glial cell differentiation; part of central nervous system development
Child terms with annotated genes: astrocyte development (10)
